mitotic cleavage furrow ingression
Sus scrofa, Gene Ontology annotations

Advancement of the mitotic cleavage furrow from the outside of the cell inward towards the center of the cell. The cleavage furrow acts as a 'purse string' which draws tight to separate daughter cells during mitotic cytokinesis and partition the cytoplasm between the two daughter cells. The furrow ingresses until a cytoplasmic bridge is formed.

Identifier: GO:1990386
Parent terms: is a cleavage furrow ingression; is a mitotic cytokinetic process
Aspect: biological process
Evidence codes: IEA electronic annotation

Genes annotated directly (1):
- ARF1 (ADP ribosylation factor 1): involved in, IEA
